GO term: regulation of osteoblast proliferation
Species: Bos taurus
Database: Gene Ontology annotations
Description: Any process that modulates the frequency, rate or extent of osteoblast proliferation.
Identifier: GO:0033688
Parent terms: is a regulation of cell population proliferation
Regulates: regulates osteoblast proliferation
Child terms with annotated genes: negative regulation of osteoblast proliferation (8); positive regulation of osteoblast proliferation (2)
Aspect: biological process
Evidence codes: IEA electronic annotation; ISS sequence or structural similarity

Genes annotated directly (2):
- RHOA (ras homolog family member A): involved in, IEA
- NPR3 (natriuretic peptide receptor 3): involved in, ISS

Further genes annotated to more specific terms (10):
EIF2AK2, NELL1, HPSE, SMAD3, A0AAF6ZDH4, LTF, PLXNB1, GDPD2, MN1, GREM1
